Organism: Homo sapiens
Source: Probes & Drugs

Targets (5):
- AMPC: biochemical pActivity 4.05
- DRD3 (dopamine receptor D3): biochemical pActivity 5.13
- SLC6A4 (solute carrier family 6 member 4): biochemical pActivity 4.4
- HTR2B (5-hydroxytryptamine receptor 2B): cellular pActivity 4.58
- OPRK1 (opioid receptor kappa 1): biochemical pActivity 4.87

Compound: OXAMNIQUINE
